POU5F1 18555785 CHIPSEQ MESC MOUSE
Mus musculus (genes given as human orthologs), ChEA3, literature ChIP-seq library

Content: genes bound by the factor in one published ChIP-seq study

Putative targets (466):
MOAP1 SAP30BP HNRNPUL1 TAB1 GSS FBXO36 DNER RPL8 PHF7 BCS1L HHIP SUN1 EIF4A2 DHX38 UBAC2 JAG2 TGFBR3 APTX DTD1 YIF1A TLE4 SEC22B ARMC6 MAPK1 KDM3A
CWC27 ANKRD26 HARS2 TRA2B LMNB1 NUP133 PSMD9 INTS5 GCLM RBM4B COPB1 YLPM1 CDK12 CCNC EXOC2 WIPI2 NUDT9 GCNT2 MAN1B1 CHMP7 ZFPL1 TSNAX RPS6KB1 LZIC CLSTN2
DDX54 RCBTB1 GATB RAB8A NAPG ESRRA TSEN54 NIBAN3 CLASP1 TIMM9 SMG7 NRARP CCT6A BARD1 GCN1 PEX11B PRR15L ACTR3 MOB4 MRPS21 ERCC2 RBPJ SCAP ALDH7A1 BOLA2
INTS12 ZC3H8 ZBTB40 CLTC ANAPC7 RPS6KA1 HSD17B11 MPHOSPH6 NDUFB3 CASZ1 LONP1 UTP3 DLL4 RAB7A SUPT16H SFRP2 AGO1 HS3ST2 KLHL5 UBXN6 COG2 SLC39A14 TSSK3 NID2 SNX5
RIOK2 BANP TRUB1 CDC42BPB MBOAT7 PSMC2 TMBIM4 UBC SLC1A5 DPYSL2 NKIRAS2 STX16 SUGCT MYCBP ZBTB44 DPY19L4 CD164 CDCA5 JRK PROK2 IPO7 TOX4 PURA TNPO3 ELOA
NSD1 ABCG1 ASPSCR1 PTOV1 ZFP41 LIPE RPL9 AMMECR1L GCC1 HNRNPC SNTB2 PRKCQ POLDIP3 NDUFAF1 HORMAD2 GDE1 NEUROG1 CCNT2 MRPL13 POP7 TXNL4B MRPL49 OGA PEX3 CALM1
COMMD2 GSTCD ARIH1 CR2 KIF5A TRIB1 LMBRD1 PYCR2 STMN2 DHX40 STK38 B4GALT3 ATP1A1 PDE8A RBM17 FA2H KBTBD4 AJUBA MRPS18B ARL6IP6 FAU PRUNE1 SMCR8 GPC2 NVL
COPE EIF5 PHF8 PSMG1 KCNB1 KCNT2 PDCD2 ATP5F1C WDR36 AURKA UBE2T CDX1 ETNK2 MAP2K7 SLC25A39 OTUD7B SLC30A6 ADAT2 DHRS7 YWHAG COPS7B H2BC12 SLC33A2 MRPL58 GPX1
TUBD1 LIMK1 ACOT8 DNMT1 CTNNB1 RAD54L CELSR3 PAN2 KRAS BAZ1B EHD3 SNRNP70 SFPQ MT1A SYNGR1 MED23 LDLR IDUA TRIP12 ATAD2 DDX55 MTF2 GABPA GGA3 CREB3
ICAM1 SEMA4B RPL3 TRAP1 EPHB4 DTL TSEN34 PPM1A AP1G1 HDAC9 VTI1A TOP3A NDUFS1 FCHSD2 ZFP42 KPNB1 POLR2D B3GALT4 SNAPC5 SRSF2 ADNP ZFP64 ATXN2L GADD45G TEX2
MXD4 SLC35F2 PXK VAMP1 SEC23IP LRRTM3 RIF1 ELL NOTCH1 IPO13 IRF9 CENPU ZMIZ2 GABARAPL2 SLC25A1 PHAX FOXO3 CNOT10 FBXL19 ALG5 POLD1 CNOT8 ALKBH5 CUL3 PEX13
NANOG TUT1 ZFYVE1 PIPOX HSP90AA1 CYFIP1 AARS1 BCKDHA FBXO8 NDUFA7 LY86 PPP1R7 CEP78 TPST2 FBXO22 NFAT5 TIMM44 KDM2B EBI3 CD109 RECQL5 DNAJC15 ITGB3BP JUNB YKT6
MRPS27 MRPL45 POLM PPP1R10 MTBP CHCHD2 CSTF2T SURF6 RPS28 ACTN2 LSM10 CETN3 YPEL5 RPL36 NSL1 METRNL ATP5MC2 ACTR2 FXR2 COQ3 HARS1 ISG20L2 HDAC3 ETV1 FASTKD4
NBR1 RAD51AP1 FBXO15 BAP1 RNFT2 ALKBH3 ARID1A UBA5 HDAC2 PPHLN1 INTS10 TOR1B PLEKHG4 RPS16 DCP1A EXOSC8 NAXE POLR2A HSF4 CRLS1 SARS1 WRAP53 EEF1B2 PRKRIP1 PPP2CB
SELENOK PAICS LIPH BLCAP ID2 ADGRV1 MAPK9 SPAST ASF1A RAD50 ARHGAP12 LRP6 CXXC4 WDR4 SMARCD1 HAGH CEP85 TMCO1 MRM2 PREPL FZD10 AAAS USF1 SSRP1 MEGF9
RPLP2 KIN STK35 PKNOX1 EIF2B1 DYNC1I2 KHSRP PPIL3 ZKSCAN2 TSC1 ANXA11 UPP1 XRN1 TSSK6 GET1 CEP120 MTX2 MAP2K5 ATP5F1D ST3GAL4 FOXH1 EXOSC5 RAD23B MKRN3 CITED2
MSH2 CAMTA1 SRP9 CORO1B PPM1H MLST8 WIPI1 COMMD5 PRPF40A VAMP4 TMEM39A WDR45B PPP1CB CACNG2 PRDX2 PCNX3 MATR3 BANF1 COPS4 POMP SLC39A13 METTL5 BRCA1 DDIT3 TLN1
ATPAF2 ATF7IP CHD9 MRPS31 DNAJC11 PLA2G15 CPT1C PPP1R11 ITPR3 RFX1 MTSS1 RRAS FUBP3 SHROOM3 STAT1 ARHGDIA IGHMBP2 STAG3 FMNL3 TPM3 TFB2M LSM14A HNRNPU FGF4 MLLT6
SLX1B MRPL3 MAPKBP1 MRPL21 RPL5 ACAD11 MORC3 HINFP MYCN MKRN1 MAP3K11 TOP3B H2AC12 MFSD11 RFC1 FZD8
